# TORC2 complex binding

Organism: Sus scrofa
Source: Gene Ontology annotations
Aspect: molecular function
Evidence codes: IEA electronic annotation

Binding to a TORC2 complex.

Genes annotated directly (1):
- RPL23A (ribosomal protein L23a): enables, IEA

Identifier: GO:1904841
Synonyms: rapamycin and nutrient-insensitive TOR complex binding; TOR complex 2 binding; TORC 2 complex binding; TORC2 binding
Parent terms: is a protein-containing complex binding
